# positive regulation of mitotic metaphase/anaphase transition

Organism: Schizosaccharomyces pombe
Source: Gene Ontology annotations
Aspect: biological process
Evidence codes: IBA biological aspect of ancestor; IGI genetic interaction; IMP mutant phenotype

Any process that activates or increases the frequency, rate or extent of the cell cycle process in which a cell progresses from metaphase to anaphase during mitosis, triggered by the activation of the anaphase promoting complex by Cdc20/Sleepy homolog which results in the degradation of Securin.

Genes annotated directly (8):
- ubc4 (ubiquitin-conjugating enzyme Ubc4): involved in, IMP PMID:12724408
- cdc2 (cyclin-dependent protein kinase Cdk1/Cdc2): involved in, IMP PMID:7774573
- sds22 (serine/threonine protein phosphatase PP1 regulatory subunit Sds22): involved in, IMP PMID:1846086; IMP PMID:8978689
- ubc11 (ubiquitin-conjugating enzyme E2-C Ubc11): involved in, IMP PMID:9154838
- plo1 (Polo kinase Plo1): involved in, IGI with cut23 PMID:11777938
- dis2 (type 1 serine/threonine-protein phosphatase catalytic subunit Dis2): involved in, IMP PMID:8978689
- cek1 (serine/threonine protein kinase Cek1): involved in, IGI with cut8 PMID:8065367
- sds23 (protein sds23): involved in, IMP PMID:8978689

Genes annotated directly: involved in, IBA (4):
- apc11 (anaphase-promoting complex ubiquitin -protein ligase E3 subunit Apc11)
- apc5 (anaphase-promoting complex platform subcomplex scaffold TPR subunit Apc5)
- cut23 (anaphase-promoting complex TPR lobe subcomplex subunit Apc8)
- cut9 (anaphase-promoting complex TPR lobe subcomplex subunit Cut9/Apc6)

Further genes annotated to more specific terms (7):
spc7 par1 dnt1 bub3 par2 klp5 klp6

Identifier: GO:0045842
Synonyms: up regulation of mitotic metaphase/anaphase transition; up-regulation of mitotic metaphase/anaphase transition; upregulation of mitotic metaphase/anaphase transition
Parent terms: is a regulation of mitotic metaphase/anaphase transition; is a positive regulation of mitotic nuclear division; is a positive regulation of mitotic sister chromatid separation; is a positive regulation of mitotic cell cycle phase transition; is a positive regulation of metaphase/anaphase transition of cell cycle
Regulates: positively regulates metaphase/anaphase transition of mitotic cell cycle
Child terms with annotated genes: negative regulation of mitotic spindle assembly checkpoint signaling (9)
